Gene list: phosphatidylethanolamine biosynthetic process (GO:0006646)
Species: Caenorhabditis elegans
Database: WormEnrichr library GO Biological Process AutoRIF Predicted zscore
Set type: genes predicted for the term from their co-expression with genes already linked to it

Genes (200):
T19D12.6, pgp-3, ges-1, srdh-1, adah-1, K02D10.1, T21C9.6, bcat-1, fat-3, ptr-13, fat-4, inx-16, lec-5, fat-2, scav-1, ttr-46, ace-2, T01E8.1, acl-7, F42G2.2, ZK1290.13, pes-7, F46H5.7, trak-1, abt-4,
gpd-3, F37C4.5, clp-4, mrp-1, nhr-126, nhr-5, Y73B6BL.31, spp-14, alh-8, cpna-1, catp-7, pept-3, cest-32, klp-4, F55H12.3, asm-2, glt-1, tre-3, K02F3.2, swt-1, ncr-1, K07E3.4, tps-2, fbl-1, ptr-8,
C05C12.4, atn-1, idhg-2, B0303.11, ifb-2, K03A11.5, pod-2, cpz-2, Y47G6A.5, sma-4, crim-1, zipt-2.1, gcp-2.1, ads-1, tps-1, T19D12.2, itx-1, got-1.2, azin-1, sma-10, T10B5.7, ncs-2, pmt-1, saeg-1, R07E3.1,
pxl-1, hir-1, srlf-32, F56F10.1, hpo-34, cah-3, B0546.3, mop-25.1, haf-4, ptr-21, Y43C5A.2, zmp-4, vha-6, fard-1, plc-2, unk-1, tpi-1, F56D5.6, acer-1, F25E5.8, gtl-1, pfas-1, pde-6, smp-2, lim-9,
far-8, bar-1, camt-1, math-26, tax-6, haf-9, ppm-2, Y32F6A.4, cyp-33C7, egl-8, gei-1, C31H5.6, F32B5.6, dct-6, ogdh-1, ncx-2, gta-1, aagr-2, lfe-2, gpdh-3, brp-1, F26A3.4, dlk-1, kcc-2, gcy-28,
klf-1, Y49E10.16, tbc-14, prdh-1, kola-2, ceh-18, tyr-4, csq-1, exc-15, C49A9.6, nkb-1, pcp-1, nkb-3, Y54F10AM.8, ampd-1, tep-1, snf-3, ZK121.2, K11D9.3, lys-8, aagr-1, adt-2, nhr-27, spl-3, str-176,
ipgm-1, T02C5.1, F40F8.5, kola-5, fshr-1, ifo-1, strt-10, asp-6, T08B1.1, hlh-11, F35C8.5, cest-26, T28F3.8, Y71G10AR.4, del-6, clh-1, C44H9.5, C54D10.3, F46G10.2, gba-1, fut-1, mlc-2, tric-1B.1, spig-11, Y51A2D.13,
C18B2.5, fat-6, Y102A11A.3, hum-8, K09E9.1, ccg-1, drh-2, nhx-8, fbxl-1, hmit-1.3, ipla-7, egl-10, asp-5, Y70G10A.3, pgp-11, nep-2, pbo-4, rpl-7, hpd-1, math-3, pho-4, itr-1, rskn-2, ptr-24, C32F10.4
